Gene list: Juvenile Polyposis Coli
Species: Homo sapiens
Database: Harmonizome dataset DisGeNET Gene-Disease Associations
Link: https://www.disgenet.org/browser/0/1/0/C1868081
Set type: disease
Association: gene-disease associations curated from genetic association studies
Measurement: genetic association by data aggregation from genome-wide association and other genetic association studies

Genes (8):
APC, BMPR1A, CTNNB1, ENG, MT-CO2, PTGS2, SMAD4, TP53
